# trans, trans-farnesyl diphosphate biosynthetic process

Organism: Schizosaccharomyces pombe
Source: Gene Ontology annotations
Aspect: biological process
Evidence codes: IBA biological aspect of ancestor; IEA electronic annotation; ISO sequence orthology

The chemical reactions and pathways resulting in the formation of 2-trans,6-trans-farnesyl diphosphate from prenyl diphosphate.

Genes annotated directly (3):
- fps1 (geranyltranstransferase Fps1): involved in, IBA; IEA
- idi1 (isopentenyl-diphosphate delta-isomerase Idi1): involved in, ISO
- spo9 (ER farnesyl pyrophosphate synthetase Erg20): involved in, IBA; IEA

Identifier: GO:0045337
Synonyms: farnesyl diphosphate anabolism; farnesyl diphosphate biosynthesis; farnesyl diphosphate formation; farnesyl diphosphate synthesis
Parent terms: is a phospholipid biosynthetic process; is a terpenoid biosynthetic process; is a farnesyl diphosphate metabolic process; is a dimethylallyl diphosphate metabolic process
